# AEBP2 (AE binding protein 2)

Organism: Homo sapiens
Source: ChEA3 tissue library, retina
Content: genes co-expressed with the factor in samples of this tissue

Co-expressed genes (300):
POLK, RAB33B, FRA10AC1, ABHD18, RAB21, NUDCD2, TYW5, GCC2, SCAF11, DBT, METTL15, GTPBP10, MIGA1, UBXN2A, PEX13, HOOK3, THAP6, INPP5B, NPHP3, SNX13, CYP20A1, GATAD1, GPALPP1, TIMM23B, TSNAX,
RPP14, TBC1D15, SEPTIN14, ZBTB43, TMF1, TRNT1, USP37, FGFR1OP2, TMEM41B, NEK5, TMEM68, ZBTB25, YIPF4, PLEKHA3, TERF1, IFT81, BKGD, TSPAN19, C9orf85, ANGEL2, FER, ZMYM6, CDC14A, KIN, DNAJC24,
MTPAP, SLC25A40, CFAP97, SLC35A3, FAM204A, TET2, FAM177A1, TRMT10B, STX17, SBF2, BMPR1A, DTWD1, RAB3GAP2, DDX59, KRIT1, KANSL1L, ZBTB11, UEVLD, N4BP2L2, MTR, SDCCAG8, PLEKHH2, SAV1, DUSP19, SENP2,
COX18, LLPH, TASOR, KIF27, CEP162, PSMD10P2, RP11-124D2.7, KRR1, REV3L, FCHO2, USP15, MRPL42, RAP1A, DTWD2, SRGAP2B, MCM9, LYRM2, METTL6, CLCC1, GUF1, ZNG1F, SHPRH, PIKFYVE, SRFBP1, LDHC,
DIS3, SMAD5, DDI2, LYRM7, NSRP1, LPAR6, SNIP1, SPICE1, CEP135, AFG1L, FAM151B, YAF2, ARL5A, AGO3, CARNMT1, ZNF619, KCTD18, RBM48, RNF169, HIBCH, CTD-3006G17.2, PLEKHA5, CEP57L1, ADGRG2, BCKDHB,
THAP5, MTHFD2L, ADAM17, GK5, HAUS3, LRRC58, RFX4, ETV3, PCDHA10, PTCD2, VIRMA, MITD1, DNAAF10, ENPEP, RSPH3, ASPA, XPC, PCDHGA8, NDUFAF6, IBA57, NADK2, GBP5, ZNF37BP, RP11-820K3.3, ACSBG1,
STXBP3, PPP4R2, USP8, PIK3CG, ZNF430, PLA2G12A, ELK4, MTERF1, SLC36A4, DNTTIP2, SLC12A2, ZBTB8A, STK31, UGGT2, AK9, METTL2B, NBEAP1, DDX55, LILRA6, DBR1, ZCCHC9, TCP11L2, SLC25A16, SCNN1G, DENND6A,
LAX1, WTAPP1, CCDC38, CEP63, ZCCHC4, PTGIR, BMP2K, AGBL3, UVSSA, MTRF1L, UBE2W, RP11-762H8.2, TSEN2, ZC3H8, BBIP1, AUH, NCMAP, FAM133B, ADAMTS16, CNTLN, B3GALNT2, DPH6, ITSN2, RP11-617J18.1, SCART1,
GXYLT1, RBBP5, CCDC81, CLEC1A, PLG, TSLIG2, PACRGL, CEP97, ALG10B, WHAMM, CLHC1, TAMM41, MPDZ, CFAP70, CCDC171, LEKR1, PM20D2, ITGA9, NME6, SMC5, ZNF639, NUBPL, TCEANC2, RNASEL, SLC60A2,
EMX2, CCDC186, EXOSC3, LRRD1, ZSCAN20, DCLRE1C, CCDC66, SUGT1, SKIL, RP11-497H16.7, NAA35, NHLRC2, POFUT3, TCTN2, GABPB2, FAM9C, AC008914.1, ZNF891, TAF8, ZNF490, FBXO38, BLTP3B, DFFB, POU5F2, POLR1HASP,
LRRC57, AP003068.18, PRR4, NAF1, CDC40, VPS54, PDE12, MBD5, MAPKAPK5, SLC2A14, RP11-483G21.3, FLG2, IRGM, RP11-157K17.5, C2, ABCB5, LIAS, ESYT3, ZNF268, STRN, DGKH, GMEB1, FCRLA, DLEU1, PRDM5,
ZNF969P, POMK, CEP164P1, TGS1, TEX35, AKAP19, CYSLTR2, RFTN2, ATP6AP1L, BMS1P4, TLK1, PHF3, ADGRD1, GTF2H2, ARHGEF38, TMEM41A, ZNF37A, GPATCH2, ZNF273, RP11-453N18.1, POLR2J2, ARID4B, RP11-44D5.1, CCDC90B, PIGX
